Gene list: Deafness hypogonadism syndrome
Species: Homo sapiens
Database: Enrichr library Rare Diseases GeneRIF ARCHS4 Predictions
Set type: genes associated with a disease
Resource: https://www.ncbi.nlm.nih.gov/gene/about-generif

Genes (200):
ABL1, ACIN1, ADGRL2, AHCY, ANAPC1, AP3D1, ARHGAP35, ATXN2L, BAG6, BLTP2, BUB1B, CAD, CAPRIN1, CARM1, CBS, CBX2, CCAR2, CDC25A, CECR2, CHAF1A, CHD4, CHERP, CKAP5, CLDN6, CNOT1,
CYP2S1, DAG1, DDB1, DDX11, DHX37, DHX9, DIDO1, DNMT3B, DYNC1H1, EEF2, EHMT2, EIF3A, EIF3B, EIF3C, EIF4G1, EP400, EPHB4, FBN3, FBXL19, FRAS1, FUBP3, FUS, FZD7, G3BP1, GANAB,
GATAD2A, GCN1, GPC4, GTF2I, GTF3C1, HCFC1, HEATR1, HIRA, HNRNPA1, HNRNPA2B1, HNRNPA3, HNRNPAB, HNRNPD, HNRNPL, HNRNPM, HNRNPU, HNRNPUL1, HTT, HYOU1, IGF2BP1, IGF2BP3, ILF3, INCENP, INTS1, IPO5,
IPO7, JARID2, KDM1A, KDM3B, KDM4A, KDM5C, KHDRBS1, KHSRP, KIFC1, KPNB1, LARP1, LIN28A, LLGL1, LMNB1, LMNB2, LRRK1, LRRN1, MCM2, MCM3, MCM4, MCM5, MDC1, MDN1, MKI67, MLEC,
MTA1, MTOR, MYBBP1A, MYH10, NACC1, NASP, NCAPD2, NCAPG2, NCOR2, NLGN4X, NONO, NSD1, NSD2, NT5DC2, NUCKS1, NUP153, NUP205, PAICS, PARP1, PDCD11, PELP1, PFAS, PHC1, PHC1P1, PHRF1,
PLCG1, PLXNB1, PODXL, POLE, POLR2A, POU5F1, PRKDC, PRMT1, PRPF8, PRR12, PRRC2A, PRRC2B, PSIP1, PTBP1, PTPRS, RBM12, RCC2, RCOR2, RRP1B, SALL2, SCRIB, SELENON, SEMA6A, SEPHS1, SERBP1,
SF3B3, SFPQ, SFRP1, SH3PXD2B, SLC16A1, SLC7A3, SMARCA4, SMARCC1, SMARCD1, SMG5, SMO, SMPD4, SND1, SNRNP200, SPINDOC, SRCAP, SREBF2, SRRM2, SRSF1, SSRP1, STRN4, SUPT6H, SYNGAP1, TAF15, TBC1D16,
TCF20, TCF3, TCOF1, TEAD2, TICRR, TIMELESS, TRIM28, TRIM71, TRRAP, TTYH3, TUBB, U2AF2, UBA1, UBFD1, UBR4, UBTF, VARS1, VRTN, XPO1, XPO5, YBX1, ZBTB12, ZC3H7B, ZMYM3, ZSCAN10
